Organism: Xenopus laevis
Source: Gene Ontology annotations
Aspect: molecular function
Evidence codes: IEA electronic annotation; ISS sequence or structural similarity

Genes annotated directly (5):
- ercc4.L (excision repair cross-complementation group 4 L homeolog): contributes to, ISS | enables, IEA
- slx1a.L: enables, IEA
- tatdn1.L (TatD DNase domain containing 1 L homeolog): enables, ISS; IEA
- mre11.L (MRE11 homolog, double strand break repair nuclease L homeolog): enables, IEA; ISS
- dffb.S (DNA fragmentation factor, 40kDa, beta polypeptide (caspase-activated DNase) S homeolog): enables, IEA

Further genes annotated to more specific terms (19):
- xrcc5.L (X-ray repair complementing defective repair in Chinese hamster cells 5 L homeolog)
- dna2.S (DNA replication helicase/nuclease 2 S homeolog)
- tatdn3.L (TatD DNase domain containing 3 L homeolog)
- mus81.L
- alkbh1.L (alkB homolog 1, histone H2A dioxygenase L homeolog)
- snd1.L (staphylococcal nuclease and tudor domain containing protein 1 L homeolog)
- aplf.L (aprataxin and PNKP like factor L homeolog)
- dnase2.L (deoxyribonuclease II, lysosomal L homeolog)
- fen1.L
- ogg1.L (8-oxoguanine DNA glycosylase L homeolog)
- fen1.S
- rps3.S (ribosomal protein S3 S homeolog)
- neil3.L (nei-like DNA glycosylase 3 L homeolog)
- snd1.S (staphylococcal nuclease and tudor domain containing protein 1 S homeolog)
- exo1.S (exonuclease 1 S homeolog)
- neil2.L (nei-like DNA glycosylase 2 L homeolog)
- polb.S (polymerase (DNA directed), beta S homeolog)
- dnase2b.S (deoxyribonuclease II beta S homeolog)
- rps3.L (ribosomal protein S3 L homeolog)

GO term: DNA endonuclease activity
Catalysis of the cleavage of ester linkages within deoxyribonucleic acid by creating internal breaks.
Identifier: GO:0004520
Synonyms: endodeoxyribonuclease activity
Parent terms: is a endonuclease activity; is a DNA nuclease activity
Child terms with annotated genes: single-stranded DNA endonuclease activity (2); DNA-(apurinic or apyrimidinic site) endonuclease activity (10); DNA endonuclease activity, producing 5'-phosphomonoesters (4); DNA endonuclease activity, producing 3'-phosphomonoesters (3); deoxyribonuclease (pyrimidine dimer) activity (1); flap endonuclease activity (5)
